Disease: mucolipidosis III alpha/beta
Species: Rattus norvegicus
Database: Alliance of Genome Resources disease annotations
Description: A mucolipidosis that has material basis in mutation in the gene encoding the alpha/beta-subunits precursor gene of GLcNAc-phosphotransferase.
Identifier: DOID:0080071
Synonyms: ML III; ML IIIA; ML III alpha/beta; mucolipidosis III; mucolipidosis IIIA; mucolipidosis type 3 A
Parent terms: is a autosomal recessive disease; is a mucolipidosis; is a glycoproteinosis
Evidence codes: IEA electronic annotation

Associated genes (1):
- Gnptab (N-acetylglucosamine-1-phosphate transferase subunits alpha and beta): implicated via orthology, IEA based on GNPTAB (Hsa)
